# negative regulation of telomere maintenance via telomerase

Organism: Canis lupus familiaris
Source: Gene Ontology annotations
Aspect: biological process
Evidence codes: IBA biological aspect of ancestor; IEA electronic annotation

Any process that stops, prevents, or reduces the frequency, rate or extent of the addition of telomeric repeats by telomerase.

Genes annotated directly (2):
- ACD (ACD shelterin complex subunit and telomerase recruitment factor): involved in, IBA; IEA
- TEN1 (TEN1 subunit of CST complex): involved in, IBA; IEA

Genes annotated directly: involved in, IEA (8):
- EXOSC10 (exosome component 10)
- GNL3L (G protein nucleolar 3 like)
- NAT10 (N-acetyltransferase 10)
- PIF1 (PIF1 5'-to-3' DNA helicase)
- STN1 (STN1 subunit of CST complex)
- TERF1 (telomeric repeat binding factor 1)
- TERF2 (telomeric repeat binding factor 2)
- TINF2 (TERF1 interacting nuclear factor 2)

Identifier: GO:0032211
Synonyms: down regulation of telomere maintenance via telomerase activity; down-regulation of telomere maintenance via telomerase activity; downregulation of telomere maintenance via telomerase activity
Parent terms: is a regulation of telomere maintenance via telomerase; is a negative regulation of telomere maintenance via telomere lengthening; is a negative regulation of DNA biosynthetic process
Regulates: negatively regulates telomere maintenance via telomerase
